# Dissecting aneurysm of the thoracic aorta

Organism: Homo sapiens
Source: DisGeNET, all sources
Class: Disease or Syndrome

Score below 0.1, mostly text-mined (57):
CD6, CD38, SMUG1, APOE, EGFR, EFEMP1, MMP9, AGT, ALK, AR, STS, CA2, SLC25A20, CALCR, CALR, CST3, CTSK, CTSL, DAO, DMD, ELN, FBN1, FHIT, MTOR, GLA,
ICAM1, IL1B, IL10, MMP2, MYCN, NOS3, PFN1, PLAT, CCL3, SDHD, SLC6A8, SMN1, SMN2, TGFB3, TIMP3, TP53, VEGFA, BEST1, WNT5A, ZIC3, TP63, TRAP1, SPINK4, CD274, MAEL,
IL33, SLC39A13, IS1, LINC01194, MIR146A, MIR155, MIR210

UMLS: C0729233
